Disease: benign familial infantile epilepsy
Species: Homo sapiens
Database: GenCC gene-disease validity submissions
Identifier: MONDO:0017615

Genes (5):
- KCNQ2 (potassium voltage-gated channel subfamily Q member 2): supportive (autosomal dominant, Orphanet)
- KCNQ3 (potassium voltage-gated channel subfamily Q member 3): supportive (autosomal dominant, Orphanet) PMID:23360469
- PRRT2 (proline rich transmembrane protein 2): supportive (autosomal dominant, Orphanet) PMID:22243967 PMID:22399141
- SCN2A (sodium voltage-gated channel alpha subunit 2): supportive (autosomal dominant, Orphanet) PMID:23360469
- SCN8A (sodium voltage-gated channel alpha subunit 8): supportive (autosomal dominant, Orphanet) PMID:26677014

Shown not to apply (1):
- CHRNA2 (cholinergic receptor nicotinic alpha 2 subunit): disputed evidence (autosomal dominant, ClinGen) PMID:25847220
